# Pericyte, Brain, Glioma

Organism: Homo sapiens
Source: CellMarker 2.0
Tissue: Brain
Condition: Glioma

Marker genes (4):
- COL3A1 (collagen type III alpha 1 chain): experiment (PMID 33975634)
- DCN (decorin): experiment (PMID 33975634)
- PDGFRB (platelet derived growth factor receptor beta): experiment (PMID 33975634)
- RGS5 (regulator of G protein signaling 5): experiment (PMID 33975634)

Cell Ontology: CL:0000669
Papers: Deconvolution of cell type-specific drug responses in human tumor tissue with single-cell RNA-seq. Genome medicine 2021 (PMID 33975634)
